Relations of Homo sapiens OBSCN in MSigDB transcription factor motif sets, through Pathway Commons

OBSCN has its expression controlled by CUX1; ESRRA; HMGA1; HNF4A; IL10; ITGAL; MEF2A; MEIS1; NR3C1; PITX2; PPARA; PTF1A; REPIN1; RXRB; SP1; STAT5A; TFAP2C; TFAP4; TGIF1.